demethylation
Homo sapiens, Harmonizome dataset GO Biological Process Annotations 2015

The process of removing one or more methyl groups from a molecule. (Gene Ontology, GO_0070988)

Link: http://amigo.geneontology.org/amigo/term/GO:0070988
Set type: biological process

Genes (48):
UBE2B FTO KDM6B KDM4C CYP2D6 TDG APOBEC1 PHF8 AICDA CYP2C9 CYP3A5 PHF2 HSF4 APOBEC3C CYP1A1 KDM7A RIOX1 KDM8 KDM1A KDM2A CYP51A1 KDM4D JMJD6 CYP3A4 TET3
ALKBH2 KDM3A KDM6A APOBEC2 TET2 UTY CYP1A2 ALKBH4 ALKBH1 ALKBH3 KDM5C ALKBH5 PPME1 KDM4A CYP2C8 KDM1B KDM5D KDM5B KDM2B POR APOBEC3F APEX1 TET1
